BZIP53 (AT3G62420)
Arabidopsis thaliana, AGRIS AtRegNet

Confirmed direct targets, activated, PMID 16810321 (1):
- ERD5 (Methylenetetrahydrofolate reductase family protein)
